Organism: Homo sapiens
Source: CellMarker 2.0
Tissue: Blood
Condition: Lung Cancer

Marker genes (2):
- CD3: experiment (PMID 16405818)
- NCAM1 (neural cell adhesion molecule 1): reported as CD56; experiment (PMID 16405818)

Cell type: Cytokine induced killer cell, Blood, Lung Cancer
Papers: [Dendritic cells reduce the number and function of CD4+CD25+ cells in cytokine-induced killer cells]. Zhonghua yi xue za zhi 2006 (PMID 16405818)
